Gene list: Cardiovascular Effects in Hyperthyroidism
Species: Homo sapiens
Database: Enrichr library Elsevier Pathway Collection
Set type: genes taking part in a curated pathway
Resource: http://www.transgene.ru/disease-pathways/

Genes (39):
ADCY5 ADCY6 ADRB1 ADRB2 AKT1 ATP2A2 EIF4E EIF4EBP1 EIF4EBP2 GNA11 GNA15 GNAS GRB2 HIF1A ITPR1 MAP2K1 MAP2K2 MAPK1 MKNK1 MTOR MYH6 MYH7 NFATC1 PDPK1 PLCB1
PLCG1 PLN PTK2 PXN RAF1 RAP1A RPS6KB2 SLC8A1 SOS1 THRA THRB TLN1 TNNI3 VCL
